GO term: adaptive thermogenesis
Species: Danio rerio
Database: Gene Ontology annotations
Description: The regulated production of heat in response to short term environmental changes, such as stress, diet or reduced temperature.
Identifier: GO:1990845
Parent terms: is a temperature homeostasis
Child terms with annotated genes: diet induced thermogenesis (1)
Aspect: biological process
Evidence codes: IBA biological aspect of ancestor; ISS sequence or structural similarity

Genes annotated directly (3):
- pm20d1.1 (peptidase M20 domain containing 1, tandem duplicate 1): involved in, ISS
- pm20d1.2 (peptidase M20 domain containing 1, tandem duplicate 2): involved in, ISS
- ucp2 (uncoupling protein 2): involved in, IBA

Further genes annotated to more specific terms (1):
- oma1 (OMA1 zinc metallopeptidase)
